microRNA set: Pvt1
Species: Mus musculus
Database: miEAA, miRTarBase mature

microRNAs (1):
- mmu-miR-223-3p
